Organism: Drosophila melanogaster
Source: Gene Ontology annotations
Aspect: molecular function
Evidence codes: IBA biological aspect of ancestor; IEA electronic annotation; IMP mutant phenotype

Genes annotated directly (1):
- r-l (rudimentary-like): enables, IMP PMID:6799747; IEA; IBA

GO term: orotate phosphoribosyltransferase activity
Catalysis of the reaction: orotidine 5'-phosphate + diphosphate = orotate + 5-phospho-alpha-D-ribose 1-diphosphate.
Identifier: GO:0004588
Parent terms: is a pentosyltransferase activity
